Relations of Homo sapiens SCGB2A2 in curated interaction databases, through Pathway Commons

SCGB2A2 interacts with ADAM10 (BioGRID) [PMID 33961781]; ADAMTS17 (BioGRID) [PMID 33961781]; ADAMTS19 (BioGRID) [PMID 33961781]; ADAMTS2 (BioGRID) [PMID 33961781]; ADAMTS7 (BioGRID) [PMID 33961781]; AGRN (BioGRID) [PMID 33961781]; AHR (BioGRID) [PMID 33961781]; ARSB (BioGRID) [PMID 33961781]; ARSK (IntAct/BioGRID) [PMID 28514442, 33961781]; ART5 (BioGRID) [PMID 33961781]; B3GLCT (BioGRID) [PMID 33961781]; B3GNT2 (BioGRID) [PMID 33961781]; B4GALNT1 (BioGRID) [PMID 33961781]; B4GALNT3 (IntAct/BioGRID) [PMID 28514442, 33961781]; B4GALT1 (BioGRID) [PMID 33961781]; B4GALT3 (BioGRID) [PMID 33961781]; B4GALT4 (BioGRID) [PMID 33961781]; B4GALT7 (BioGRID) [PMID 33961781]; BCHE (BioGRID) [PMID 33961781]; BMP1 (BioGRID) [PMID 33961781]; BMP8B (BioGRID) [PMID 33961781]; BPNT2 (BioGRID) [PMID 33961781]; BRINP3 (BioGRID) [PMID 33961781]; CACHD1 (BioGRID) [PMID 33961781]; CACNA2D3 (BioGRID) [PMID 33961781].
SCGB2A2 interacts with CASP8 (IntAct/BioGRID) [PMID 25640309]; CDKN2C (IntAct/BioGRID) [PMID 25640309]; CEMIP2 (IntAct/BioGRID) [PMID 28514442, 33961781]; CERCAM (BioGRID) [PMID 33961781]; CHID1 (BioGRID) [PMID 33961781]; CHPF (BioGRID) [PMID 33961781]; CHPF2 (IntAct/BioGRID) [PMID 28514442, 33961781]; CHST10 (IntAct/BioGRID) [PMID 28514442, 33961781]; CHST12 (BioGRID) [PMID 33961781]; CHST3 (IntAct/BioGRID) [PMID 28514442, 33961781]; CHST7 (BioGRID) [PMID 33961781]; CHSY1 (IntAct/BioGRID) [PMID 28514442, 33961781]; CHSY3 (IntAct/BioGRID) [PMID 28514442, 33961781]; CNTNAP3 (IntAct/BioGRID) [PMID 28514442, 33961781]; COCH (BioGRID) [PMID 33961781]; COL14A1 (IntAct/BioGRID) [PMID 28514442]; COL18A1 (BioGRID) [PMID 33961781]; COQ6 (BioGRID) [PMID 33961781]; CRLF1 (IntAct/BioGRID) [PMID 28514442]; CTSF (BioGRID) [PMID 33961781]; CYB5R1 (BioGRID) [PMID 33961781]; DCBLD2 (BioGRID) [PMID 33961781]; DHFR2 (BioGRID) [PMID 33961781]; DNAJC1 (IntAct/BioGRID) [PMID 28514442]; DSE (BioGRID) [PMID 33961781].
SCGB2A2 interacts with ECEL1 (IntAct/BioGRID) [PMID 28514442, 33961781]; ENTPD5 (BioGRID) [PMID 33961781]; ENTPD6 (BioGRID) [PMID 33961781]; EOGT (IntAct/BioGRID) [PMID 28514442, 33961781]; EPHB4 (IntAct/BioGRID) [PMID 28514442, 33961781]; ERN1 (IntAct/BioGRID) [PMID 28514442]; ERO1B (IntAct/BioGRID) [PMID 28514442, 33961781]; EXT1 (IntAct/BioGRID) [PMID 28514442, 33961781]; EXT2 (BioGRID) [PMID 33961781]; EXTL2 (BioGRID) [PMID 33961781]; FGFR4 (IntAct/BioGRID) [PMID 28514442, 33961781]; FKBP14 (BioGRID) [PMID 33961781]; FLT1 (IntAct/BioGRID) [PMID 28514442]; FN1 (BioGRID) [PMID 33961781]; FSTL1 (IntAct/BioGRID) [PMID 28514442]; G6PC3 (BioGRID) [PMID 33961781]; GALNS (BioGRID) [PMID 33961781]; GALNT12 (BioGRID) [PMID 33961781]; GALNT13 (BioGRID) [PMID 33961781]; GALNT18 (BioGRID) [PMID 33961781]; GALNT6 (BioGRID) [PMID 33961781]; GALNT7 (BioGRID) [PMID 33961781]; GASK1A (BioGRID) [PMID 33961781]; GATB (BioGRID) [PMID 33961781]; GCNT1 (IntAct/BioGRID) [PMID 28514442, 33961781].
SCGB2A2 interacts with GDF11 (IntAct/BioGRID) [PMID 28514442, 33961781]; GLB1L (IntAct/BioGRID) [PMID 28514442, 33961781]; GLB1L2 (BioGRID) [PMID 33961781]; GLCE (BioGRID) [PMID 33961781]; GLG1 (IntAct/BioGRID) [PMID 28514442]; GLT8D2 (BioGRID) [PMID 33961781]; GNPAT (IntAct/BioGRID) [PMID 28514442]; GPC3 (IntAct/BioGRID) [PMID 28514442]; GPC4 (IntAct/BioGRID) [PMID 28514442, 33961781]; GUSB (BioGRID) [PMID 33961781]; GXYLT1 (BioGRID) [PMID 33961781]; GXYLT2 (IntAct/BioGRID) [PMID 28514442]; H6PD (BioGRID) [PMID 33961781]; HEMK1 (BioGRID) [PMID 33961781]; HPSE (IntAct/BioGRID) [PMID 28514442, 33961781]; HS6ST2 (BioGRID) [PMID 33961781]; HSPA5 (BioGRID) [PMID 33961781]; HTRA3 (BioGRID) [PMID 33961781]; HYAL2 (BioGRID) [PMID 33961781]; IDUA (IntAct/BioGRID) [PMID 28514442, 33961781]; INHBE (BioGRID) [PMID 33961781]; ITGA3 (BioGRID) [PMID 33961781]; ITGA4 (IntAct/BioGRID) [PMID 28514442, 33961781]; ITGA7 (BioGRID) [PMID 33961781]; LAMA1 (BioGRID) [PMID 33961781].
SCGB2A2 interacts with LAMA3 (IntAct/BioGRID) [PMID 28514442, 33961781]; LAMA5 (IntAct/BioGRID) [PMID 28514442, 33961781]; LAMB2 (IntAct/BioGRID) [PMID 28514442]; LARGE1 (IntAct/BioGRID) [PMID 28514442, 33961781]; LARGE2 (IntAct/BioGRID) [PMID 28514442, 33961781]; LOXL2 (IntAct/BioGRID) [PMID 28514442]; LPCAT4 (IntAct/BioGRID) [PMID 28514442]; LRFN3 (BioGRID) [PMID 33961781]; LRIG1 (IntAct/BioGRID) [PMID 28514442, 33961781]; LRP11 (BioGRID) [PMID 33961781]; LRRC24 (BioGRID) [PMID 33961781]; LSP1 (IntAct/BioGRID) [PMID 25640309]; MAN1A2 (IntAct/BioGRID) [PMID 28514442]; MAN2A1 (IntAct/BioGRID) [PMID 28514442, 33961781]; MAN2A2 (BioGRID) [PMID 33961781]; MANEAL (BioGRID) [PMID 33961781]; MBTPS1 (BioGRID) [PMID 33961781]; MELK (BioGRID) [PMID 33961781]; METRN (BioGRID) [PMID 33961781]; MGAT2 (BioGRID) [PMID 33961781]; MGAT4B (BioGRID) [PMID 33961781]; MGAT5 (IntAct/BioGRID) [PMID 28514442, 33961781]; MTG1 (BioGRID) [PMID 33961781]; MTG2 (BioGRID) [PMID 33961781]; MTO1 (BioGRID) [PMID 33961781].
SCGB2A2 interacts with NAAA (BioGRID) [PMID 33961781]; NAALAD2 (BioGRID) [PMID 33961781]; NAGLU (IntAct/BioGRID) [PMID 28514442, 33961781]; NCEH1 (BioGRID) [PMID 33961781]; NDST1 (BioGRID) [PMID 33961781]; NDST2 (IntAct/BioGRID) [PMID 28514442, 33961781]; NEK4 (IntAct/BioGRID) [PMID 25798074]; NME4 (BioGRID) [PMID 33961781]; NOMO2 (BioGRID) [PMID 33961781]; NPRL3 (BioGRID) [PMID 33961781]; NRP2 (BioGRID) [PMID 33961781]; NXPE3 (IntAct/BioGRID) [PMID 28514442, 33961781]; NXPH4 (BioGRID) [PMID 33961781]; P3H3 (IntAct/BioGRID) [PMID 28514442, 33961781]; PAM (BioGRID) [PMID 33961781]; PCOLCE2 (IntAct/BioGRID) [PMID 28514442, 33961781]; PDF (BioGRID) [PMID 33961781]; PDIA5 (BioGRID) [PMID 33961781]; PLTP (BioGRID) [PMID 33961781]; PLXNA3 (IntAct/BioGRID) [PMID 28514442]; PNPLA2 (BioGRID) [PMID 33961781]; POGLUT1 (BioGRID) [PMID 33961781]; POGLUT2 (BioGRID) [PMID 33961781]; POGLUT3 (BioGRID) [PMID 33961781]; POMGNT2 (IntAct/BioGRID) [PMID 28514442, 33961781].
SCGB2A2 interacts with PPOX (BioGRID) [PMID 33961781]; PPP1R9A (IntAct/BioGRID) [PMID 28514442]; PRSS12 (BioGRID) [PMID 33961781]; PRSS23 (IntAct/BioGRID) [PMID 28514442]; PRXL2A (BioGRID) [PMID 33961781]; PTGES2 (IntAct/BioGRID) [PMID 28514442]; PTK7 (BioGRID) [PMID 33961781]; PTPRG (IntAct/BioGRID) [PMID 28514442]; PTPRS (BioGRID) [PMID 33961781]; PTRH2 (IntAct/BioGRID) [PMID 28514442]; PXDN (IntAct/BioGRID) [PMID 28514442]; PXYLP1 (BioGRID) [PMID 33961781]; QSOX1 (BioGRID) [PMID 33961781]; REXO5 (BioGRID) [PMID 33961781]; RFNG (BioGRID) [PMID 33961781]; RPL23 (BioGRID) [PMID 33961781]; RTL8C (BioGRID) [PMID 33961781]; SAMD1 (BioGRID) [PMID 33961781]; SCCPDH (IntAct/BioGRID) [PMID 28514442]; SCGB1D2 (HPRD) [PMID 12022875]; SELENON (IntAct/BioGRID) [PMID 28514442]; SEMA3C (IntAct/BioGRID) [PMID 28514442, 33961781]; SEMA4D (IntAct/BioGRID) [PMID 28514442]; SEMA6A (BioGRID) [PMID 33961781]; SERPINE2 (IntAct/BioGRID) [PMID 28514442, 33961781].
SCGB2A2 interacts with SERPINF1 (BioGRID) [PMID 33961781]; SIL1 (BioGRID) [PMID 33961781]; SLC25A17 (IntAct/BioGRID) [PMID 28514442]; SLC25A30 (BioGRID) [PMID 33961781]; SLC25A4 (IntAct/BioGRID) [PMID 28514442]; SLC25A6 (BioGRID) [PMID 33961781]; SLC27A2 (IntAct/BioGRID) [PMID 28514442]; SLCO1A2 (BioGRID) [PMID 33961781]; SLIT2 (BioGRID) [PMID 33961781]; SMG8 (BioGRID) [PMID 33961781]; SMPD1 (BioGRID) [PMID 33961781]; ST3GAL4 (BioGRID) [PMID 33961781]; ST3GAL6 (BioGRID) [PMID 33961781]; ST6GALNAC3 (BioGRID) [PMID 33961781]; ST8SIA4 (IntAct/BioGRID) [PMID 28514442, 33961781]; STS (BioGRID) [PMID 33961781]; SULF1 (BioGRID) [PMID 33961781]; SULF2 (BioGRID) [PMID 33961781]; SUSD1 (BioGRID) [PMID 33961781]; TAF5L (BioGRID) [PMID 33961781]; TAFAZZIN (BioGRID) [PMID 33961781]; TARBP1 (IntAct/BioGRID) [PMID 28514442]; TCTN1 (IntAct/BioGRID) [PMID 28514442]; TENM3 (IntAct/BioGRID) [PMID 28514442, 33961781]; TEX15 (BioGRID) [PMID 33961781].
SCGB2A2 interacts with TGFB1 (BioGRID) [PMID 33961781]; TIMP3 (BioGRID) [PMID 33961781]; TMEM132A (BioGRID) [PMID 33961781]; TMEM59L (IntAct/BioGRID) [PMID 28514442]; TPST1 (IntAct/BioGRID) [PMID 28514442, 33961781]; TPST2 (BioGRID) [PMID 33961781]; TREM2 (BioGRID) [PMID 27477018]; TTC17 (IntAct/BioGRID) [PMID 28514442, 33961781]; TUBA1A (BioGRID) [PMID 33961781]; TUBA1C (BioGRID) [PMID 33961781]; TUBA4A (BioGRID) [PMID 33961781]; TUBB3 (BioGRID) [PMID 33961781]; TUBB4A (BioGRID) [PMID 33961781]; TUBB8 (BioGRID) [PMID 33961781]; TXNDC16 (BioGRID) [PMID 33961781]; UGT3A2 (BioGRID) [PMID 33961781]; UGT8 (IntAct/BioGRID) [PMID 28514442, 33961781]; VASP (IntAct/BioGRID) [PMID 25416956]; VKORC1 (BioGRID) [PMID 33961781]; WNT5A (BioGRID) [PMID 33961781]; XRCC3 (BioGRID) [PMID 33961781]; XYLT2 (IntAct/BioGRID) [PMID 28514442].